microRNA set: CGUACCG
Species: Mus musculus
Database: miEAA, miRBase Seed family mature

microRNAs (1):
- mmu-miR-126a-3p
